Organism: Mus musculus
Source: MSigDB 2026.2.Mm, GO biological process

Members (55):
Calm2, Ppp1r9b, Asic1, Rgs2, Edn1, Cxcl2, Cdk1, Slc1a1, Drd1, Gsk3b, Cps1, Ass1, Uros, Sod1, Pitx3, Rgs9, Ranbp2, Drd2, Hprt1, Drd5, Calm1, Rrm2b, Kcnc1, Hdac1, Pde1b,
Adra1b, Ppp1r1b, Drd4, Calm3, Grin2a, Rgs17, Grin1, Adamts13, Hnmt, Ednra, Itga2, Slc18a2, Fosb, Htr2b, Il6, Nr4a1, Cad, Nr4a2, Comt, Sigmar1, Gnal, Myd88, Adora2a, Gldc, Oxt,
Dbh, Atp1a3, Adipor2, Drd3, Oxtr

Gene list: GOBP_RESPONSE_TO_AMINE
response to amine
Exact source: GO:0014075
